PD218171
Homo sapiens, Probes & Drugs

Targets (6):
- CA1 (carbonic anhydrase 1): biochemical pActivity 5.22
- CA12 (carbonic anhydrase 12): biochemical pActivity 5.11
- CA14 (carbonic anhydrase 14): biochemical pActivity 6.2
- CA2 (carbonic anhydrase 2): biochemical pActivity 5.84
- CA7 (carbonic anhydrase 7): biochemical pActivity 5.43
- CA9 (carbonic anhydrase 9): biochemical pActivity 5.39
